# positive regulation of gene expression, epigenetic

Organism: Rattus norvegicus
Source: Gene Ontology annotations
Aspect: biological process
Evidence codes: IEA electronic annotation; ISO sequence orthology

An epigenetic process that increases gene expression at specific genomic regions through chromatin remodeling either by modifying higher order chromatin fiber structure, nucleosomal histones, or the cytosine DNA demethylation.

Genes annotated directly (3):
- Alkbh1 (alkB homolog 1, histone H2A dioxygenase): involved in, IEA; ISO
- Alkbh4 (alkB homolog 4, lysine demethylase): involved in, ISO
- App (amyloid beta precursor protein): involved in, ISO

Further genes annotated to more specific terms (56):
Aicda Apex1 Apobec1 Apobec2 Arid5b Ash2l Atad2 Atad2b Atf2 Brd7 Ctcfl1 Dpy30 Egr1 Ep300 Fam47a Fam47e Glyr1 Hemk2 Kat7 Kat8 Kdm1b Kdm2a Kdm5a Kmt2a Lcor
LOC102552474 Macroh2a1 Men1 Myocd Noc2l Nr3c1 Ogg1 Pabpc1l Padi2 Phf2 Prmt3 Rbbp5 Rbm14 Sgf29 Sirt7 Smarca4 Smarcb1 Smarcd1 Sphk2 Spi1 Tet1 Tet2 Tet3 Tp53 Trmt112
Usp21 Vps72 Wbp2 Wdr5 Zmpste24 Znhit1

Identifier: GO:0141137
Synonyms: activation of gene expression, epigenetic; up regulation of gene expression, epigenetic; up-regulation of gene expression, epigenetic; upregulation of gene expression, epigenetic
Parent terms: is a positive regulation of gene expression; is a epigenetic regulation of gene expression
Child terms with annotated genes: transcription initiation-coupled chromatin remodeling (56); chromosomal 5-methylcytosine DNA demethylation, oxidation pathway (1)
